Organism: Homo sapiens
Source: Enrichr library Orphanet Augmented 2021
Set type: genes associated with a disease
Resource: http://www.orphadata.org/

Genes (101):
AC138969, ACIN1, ADGRL1, AHDC1, ANKRD52, ANO8, ARHGAP33, ARID1A, ATAT1, ATN1, ATXN2L, BAZ2A, BCL9, BCL9L, BICRA, BRSK1, CABIN1, CCDC136, CELSR3, CHD3, CIC, CLSTN1, CLSTN3, CNOT3, CRAMP1,
CROCC, CRTC1, DLG4, EHMT2, EP400, FBXL19, GABBR1, GIGYF1, GIT1, GRIK5, INPP5E, KMT2B, KMT2D, LDB1, LENG8, LLGL1, LMTK3, MAP3K10, MAP3K12, MAPK8IP3, MARK4, MGRN1, MLLT1, MNT, MTA1,
NCOR2, NEURL4, NISCH, NLGN2, NLGN3, NPIPA1, PBX2, PIANP, PKD1, PKD1P6, PLCG1, POGZ, POLR2A, POM121, POM121C, PRR12, PRRC2A, PRRC2B, PTPN23, RERE, REXO1, RNF44, SCAF1, SETD1A, SETD1B,
SETD5, SF1, SGSM2, SH2B1, SIN3B, SKI, SMARCC2, SMG6, SNAPC4, SNRNP70, SRCAP, SRRM2, SSBP3, SUGP2, SYNGAP1, TMEM94, TNK2, TNPO2, TRIM46, WIZ, YLPM1, ZC3H7B, ZMIZ2, ZMYM3, ZNF609,
ZNF865

Gene list: SYNGAP1-related developmental and epileptic encephalopathy ORPHA:544254
